# astroblast

Organism: Homo sapiens
Source: Harmonizome dataset TISSUES Curated Tissue Protein Expression Evidence Scores
Set type: tissue
Association: protein-tissue associations by integrating evidence from manual literature curation
Measurement: association by literature curation

An embryonic astrocyte. (BRENDA Tissue and Enzyme Source Ontology, BTO_0000098)

Genes (97):
- AHNAK2 (AHNAK nucleoprotein 2)
- AIF1 (allograft inflammatory factor 1)
- AMOTL2 (angiomotin like 2)
- APH1A (aph-1A gamma-secretase subunit)
- APH1B (aph-1B gamma-secretase subunit)
- APOBEC3H (apolipoprotein B mRNA editing enzyme catalytic subunit 3H)
- APRT (adenine phosphoribosyltransferase)
- ASCC1 (activating signal cointegrator 1 complex subunit 1)
- ATG16L2 (autophagy related 16 like 2)
- ATP6V0A2 (ATPase H+ transporting V0 subunit a2)
- BCL2L13 (BCL2 like 13)
- BLTP2 (bridge-like lipid transfer protein family member 2)
- C19orf47 (chromosome 19 open reading frame 47)
- CAPN2 (calpain 2)
- CCL2 (C-C motif chemokine ligand 2)
- CD14 (CD14 molecule)
- CD164 (CD164 molecule)
- CD44 (CD44 molecule (IN blood group))
- CDK13 (cyclin dependent kinase 13)
- CDK15 (cyclin dependent kinase 15)
- CENPU (centromere protein U)
- CHRDL1 (chordin like 1)
- CLU (clusterin)
- CNTNAP3B (contactin associated protein family member 3B)
- CSNK1G3 (casein kinase 1 gamma 3)
- CXCL11 (C-X-C motif chemokine ligand 11)
- CXCR3 (C-X-C motif chemokine receptor 3)
- DDX56 (DEAD-box helicase 56)
- DNM2 (dynamin 2)
- DPP9 (dipeptidyl peptidase 9)
- EEF2K (eukaryotic elongation factor 2 kinase)
- FAHD1 (FAH domain containing oxaloacetate decarboxylase 1)
- FAM234A (family with sequence similarity 234 member A)
- FGF9 (fibroblast growth factor 9)
- FRMD5 (FERM domain containing 5)
- GAPDH (glyceraldehyde-3-phosphate dehydrogenase)
- GLIPR1 (GLI pathogenesis related 1)
- HECTD4 (HECT domain E3 ubiquitin protein ligase 4)
- HIF1A (hypoxia inducible factor 1 subunit alpha)
- HNRNPA2B1 (heterogeneous nuclear ribonucleoprotein A2/B1)
- HOOK3 (hook microtubule tethering protein 3)
- HYOU1 (hypoxia up-regulated 1)
- IKBKG (inhibitor of nuclear factor kappa B kinase regulatory subunit gamma)
- KCNMA1 (potassium calcium-activated channel subfamily M alpha 1)
- KIAA1549L (KIAA1549 like)
- KIF13A (kinesin family member 13A)
- LRRN2 (leucine rich repeat neuronal 2)
- MACIR (macrophage immunometabolism regulator)
- MAP4K4 (mitogen-activated protein kinase kinase kinase kinase 4)
- MTDH (metadherin)
- NBL1 (NBL1, DAN family BMP antagonist)
- NDUFB9 (NADH:ubiquinone oxidoreductase subunit B9)
- NEMF (nuclear export mediator factor)
- NLRP11 (NLR family pyrin domain containing 11)
- NOS2 (nitric oxide synthase 2)
- NUDT6 (nudix hydrolase 6)
- NXPE3 (neurexophilin and PC-esterase domain family member 3)
- PATL1 (PAT1 homolog 1, processing body mRNA decay factor)
- PDCD4 (programmed cell death 4)
- PGM1 (phosphoglucomutase 1)
- PHF20 (PHD finger protein 20)
- PKM (pyruvate kinase M1/2)
- POU5F1B (POU class 5 homeobox 1B)
- PRKAG1 (protein kinase AMP-activated non-catalytic subunit gamma 1)
- PRRG1 (proline rich and Gla domain 1)
- RFX4 (regulatory factor X4)
- RIN1 (Ras and Rab interactor 1)
- RNF13 (ring finger protein 13)
- RSPO4 (R-spondin 4)
- SACS (sacsin molecular chaperone)
- SDF2 (stromal cell derived factor 2)
- SGK1 (serum/glucocorticoid regulated kinase 1)
- SLC46A1 (solute carrier family 46 member 1)
- SNAP47 (synaptosome associated protein 47)
- SPRED1 (sprouty related EVH1 domain containing 1)
- SPRED2 (sprouty related EVH1 domain containing 2)
- TMED1 (transmembrane p24 trafficking protein 1)
- TMEM102 (transmembrane protein 102)
- TNC (tenascin C)
- TNFRSF19 (TNF receptor superfamily member 19)
- TP53 (tumor protein p53)
- TRIM29 (tripartite motif containing 29)
- TRIM34 (tripartite motif containing 34)
- TRIM47 (tripartite motif containing 47)
- TRIM6 (tripartite motif containing 6)
- TRIM6-TRIM34 (TRIM6-TRIM34 readthrough)
- TTC41P (tetratricopeptide repeat domain 41, pseudogene)
- TXNRD1 (thioredoxin reductase 1)
- UBAC1 (UBA domain containing 1)
- UBE2F (ubiquitin conjugating enzyme E2 F (putative))
- VCAN (versican)
- VCP (valosin containing protein)
- VEGFC (vascular endothelial growth factor C)
- VTI1B (vesicle transport through interaction with t-SNAREs 1B)
- WDR62 (WD repeat domain 62)
- ZGRF1 (zinc finger GRF-type containing 1)
- ZNF660 (zinc finger protein 660)
